Transcription factor: EHF (ETS homologous factor)
Species: Homo sapiens
Database: ChEA3 tissue library, muscle
Content: genes co-expressed with the factor in samples of this tissue

Co-expressed genes (300):
IGHA2, CEACAM5, NXPE1, JCHAIN, KRT20, TSPAN1, NXPE4, FCGBP, AC069513.1, PIGR, OLFM4, MUC5B, MUC2, MUC4, MUC12, GPR15LG, SPINK4, IGHA1, AGR2, ADAMDEC1, IGKV1-9, CEACAM6, B3GNT3, CEACAM7, GPR15,
EPS8L3, TMPRSS2, AC233755.1, RP11-172C16.4, SLC26A3, IGHJ5, IGKC, IGHJ4, CH17-224D4.2, CTD-2007N20.1, IGHV1-69-2, IGHV3-21, IGLC2, IGHV1-18, CH17-60O17.5, FAM3D, LGALS4, MUC5AC, QTRT1P1, RETNLB, AC098826.5, MUC17, B3GNT6, IGKV3-20, IGHV3-7,
SCNN1B, CEACAM1, MUC13, AC000111.4, TRIM15, SLC44A4, IGKV3-11, LRRC31, CLCA1, CDH17, CFTR, IGLV2-14, IGHV4-39, TRIM40, IGKV1-5, IGHJ3P, IGHV1OR15-4, RP11-361C13.1, IGKV3-15, IGHV3-72, GUCA2A, POF1B, ST6GALNAC1, ZG16, IGLV3-1,
SLC6A7, IGKV1-6, CLDN3, IGHV4-59, CA1, TFF3, MS4A12, IGKV1D-39, IGLV2-8, AGR3, SACK1E, B3GALT5, REG4, C9orf152, TFCP2L1, TMIGD1, AIFM3, IGHV3-23, IGLC3, PHGR1, IGHV3-48, CLRN3, IGHV1-69, MUC3A, ATOH1,
IGHV3-15, CLDN8, LEFTY1, BNIP3P4, FXYD3, IGKV1-12, IGLV2-11, CDHR1, IGKV1-17, CAPN8, FAM177B, IGHV4-61, IGHV3-11, MS4A1, B3GNT7, NHERF4, IGHV4-34, PRR15L, ATP2C2, LA16C-13E4.3, ISX, GPX2, GPA33, ELF3, CAPN13,
IGKV1-33, RP11-747H7.1, IGHV4-28, PLAC8, IGHV1-2, CBLC, IGHG4, LCN2, IGKV4-1, CAPN9, IGLV7-43, AOC1, INSL5, TC2N, ERN2, IGHJ2, IGLV1-47, SLC17A4, NOX1, TRIM31, IGKJ4, LRATD1, IGLV1-40, IGLC1, MISP,
HNF4A, EPCAM, IGKJ5, MST1R, IGHV1-46, PLS1, AC000111.5, IGHV5-51, VSIG2, RP11-203L2.3, PLA2G2A, IGHV6-1, CLCA4, IGHV4-55, FABP1, BEST2, CDCA4P2, IGHJ3, RP11-460N11.2, IGHV3-33, FUT3, ENTPD8, NR1I2, SLC26A2, AMN,
DQX1, CLDN7, CTD-2165H16.3, GCNT3, IGHM, IGHV3-6, IGKV1-27, MYO1A, ST14, IGKV2D-28, ANO7, FOXA2, MRPS36P2, IGKV3D-20, IGKV1-16, IGHV3-19, TRPM6, IGKV2-24, IGKV2-28, IGLL5, IGKV2D-40, IGLV6-57, IGKV3-7, NDUFS5P1, TNFRSF11A,
PNLIPRP2, AC136616.2, DUOX2, IGHV4-4, RNF43, IGHV3-74, FRYL, TJP3, IGHV3OR16-9, HNF4G, PCK1, AC141272.1, TMEM225, ESRP1, VIP, S100P, PDE9A, TMEM45B, IGKV2-30, ATP2A3, CR2, VIL1, ANO9, IGHV3-62, SNRPEP10,
HEPACAM2, ARL14, ABO, RAD17P1, SCNN1A, RGS1, NUTF2P3, MYB, OTULINL, IGHV3-20, CH17-224D4.1, IGHV3-49, BNIP3P3, IGHV3-63, TMPRSS4, AC159540.14, SATB2, A1CF, ACSL5, MOGAT2, IGKV1D-8, IGHV7-34-1, GALNT3, CTC-461H2.2, BTNL3,
LRRC37A4P, SLC30A10, IGHV3OR16-8, GAL3ST2, CDHR2, LRRC19, OR6M2P, ADAD1P2, RP11-314N13.10, FA2H, TOX3, OR2A7, SLC12A2, ARHGEF38, GPR160, LY75, GRIN1, ADAM28, IGHV3-43, IGLV7-46, AQP8, LPAR5, CDH1, GPRC5A, TLDC2,
PRSS48, GTSF1, RP11-639F1.3, FZD5, PIK3CG, GUCA2B, PRDM1, TFF1, MTND4P23, CTAGE8, RP3-407E4.3, MAP7, HNRNPA1P17, HHLA2, SYTL2, SIDT1, GCSAM, PGCKA1, INAVA, APOBR, ELAPOR1, CRACR2A, RBM47, DNAJB3P, OR8D4
